ARSA
Homo sapiens, Harmonizome dataset Pathway Commons Protein-Protein Interactions

arylsulfatase A. The protein encoded by this gene hydrolyzes cerebroside sulfate to cerebroside and sulfate. Defects in this gene lead to metachromatic leucodystrophy (MLD), a progressive demyelination disease which results in a variety of neurological symptoms and ultimately death. Alternatively spliced transcript variants have been described for this gene. [provided by RefSeq, Dec 2010] (NCBI Entrez Gene Database, 410)

Link: http://www.ncbi.nlm.nih.gov/gene/410
Set type: interacting protein
Association: protein-protein associations from low-throughput or high-throughput protein-protein interaction data
Measurement: association by data aggregation

Genes (8):
BMPR2 CETN2 CLEC4G GAL3ST1 PPIC SUMF1 SUMF2 TRIP13
